# MDA-MB-468

Organism: Homo sapiens
Source: Harmonizome dataset GDSC Cell Line Gene Expression Profiles
Set type: cell line
Association: gene-cell line associations by differential expression of gene across cell lines
Measurement: gene expression by microarray

High expression (135):
- LANCL2 (LanC like glutathione S-transferase 2)
- SLC1A6 (solute carrier family 1 member 6)
- FMO6P (flavin containing dimethylaniline monoxygenase 6, pseudogene)
- DCAF10 (DDB1 and CUL4 associated factor 10)
- SRD5A3 (steroid 5 alpha-reductase 3)
- API5 (apoptosis inhibitor 5)
- FOXI1 (forkhead box I1)
- FBXL12 (F-box and leucine rich repeat protein 12)
- KRT38 (keratin 38)
- VOPP1 (VOPP1 WW domain binding protein)
- PSPH (phosphoserine phosphatase)
- SLC28A3 (solute carrier family 28 member 3)
- SEC61G (SEC61 translocon subunit gamma)
- RNF38 (ring finger protein 38)
- CLDN10 (claudin 10)
- FBXO9 (F-box protein 9)
- VTCN1 (V-set domain containing T cell activation inhibitor 1)
- MB (myoglobin)
- DNMT1 (DNA methyltransferase 1)
- NIPSNAP2 (nipsnap homolog 2)
- S100A7 (S100 calcium binding protein A7)
- BRINP2 (BMP/retinoic acid inducible neural specific 2)
- BBOX1 (gamma-butyrobetaine hydroxylase 1)
- NOTCH3 (notch receptor 3)
- PTS (6-pyruvoyltetrahydropterin synthase)
- TMEM45A (transmembrane protein 45A)
- ECHDC1 (ethylmalonyl-CoA decarboxylase 1)
- ALDH3B2 (aldehyde dehydrogenase 3 family member B2)
- TYK2 (tyrosine kinase 2)
- WNT6 (Wnt family member 6)
- CCT6A (chaperonin containing TCP1 subunit 6A)
- PTPN2 (protein tyrosine phosphatase non-receptor type 2)
- FMO2 (flavin containing dimethylaniline monoxygenase 2)
- CLDN8 (claudin 8)
- ACYP2 (acylphosphatase 2)
- PSMG2 (proteasome assembly chaperone 2)
- EGLN3 (egl-9 family hypoxia inducible factor 3)
- CA9 (carbonic anhydrase 9)
- CRISP3 (cysteine rich secretory protein 3)
- ZNF204P (zinc finger protein 204, pseudogene)
- RARRES1 (retinoic acid receptor responder 1)
- IER5 (immediate early response 5)
- SAP30L (SAP30 like)
- MSMB (microseminoprotein beta)
- SCMH1 (Scm polycomb group protein homolog 1)
- RNF115 (ring finger protein 115)
- EGFR (epidermal growth factor receptor)
- PTH2R (parathyroid hormone 2 receptor)
- GNE (glucosamine (UDP-N-acetyl)-2-epimerase/N-acetylmannosamine kinase)
- ART3 (ADP-ribosyltransferase 3 (inactive))
- PRSS16 (serine protease 16)
- AZGP1 (alpha-2-glycoprotein 1, zinc-binding)
- TMEM123 (transmembrane protein 123)
- ZSCAN9 (zinc finger and SCAN domain containing 9)
- OLFM4 (olfactomedin 4)
- FBXO3 (F-box protein 3)
- SEC14L5 (SEC14 like lipid binding 5)
- UPF3B (UPF3B regulator of nonsense mediated mRNA decay)
- CHODL (chondrolectin)
- PDHX (pyruvate dehydrogenase complex component X)
- KDR (kinase insert domain receptor)
- IFNGR1 (interferon gamma receptor 1)
- KCNS1 (potassium voltage-gated channel modifier subfamily S member 1)
- YES1 (YES proto-oncogene 1, Src family tyrosine kinase)
- PIK3R3 (phosphoinositide-3-kinase regulatory subunit 3)
- ZNF354A (zinc finger protein 354A)
- PIN1 (peptidylprolyl cis/trans isomerase, NIMA-interacting 1)
- PARP2 (poly(ADP-ribose) polymerase 2)
- IRX5 (iroquois homeobox 5)
- CMPK1 (cytidine/uridine monophosphate kinase 1)
- ATP6V0A4 (ATPase H+ transporting V0 subunit a4)
- SHB (SH2 domain containing adaptor protein B)
- WT1-AS (WT1 antisense RNA)
- EDN2 (endothelin 2)
- ST6GALNAC5 (ST6 N-acetylgalactosaminide alpha-2,6-sialyltransferase 5)
- ERMAP (erythroblast membrane associated protein (Scianna blood group))
- SMYD2 (SET and MYND domain containing 2)
- TF (transferrin)
- CLEC7A (C-type lectin domain containing 7A)
- CX3CL1 (C-X3-C motif chemokine ligand 1)
- ZSCAN16 (zinc finger and SCAN domain containing 16)
- GFOD1 (Gfo/Idh/MocA-like oxidoreductase domain containing 1)
- SIM1 (SIM bHLH transcription factor 1)
- HOMER3 (homer scaffold protein 3)
- CRABP2 (cellular retinoic acid binding protein 2)
- PABPC4 (poly(A) binding protein cytoplasmic 4)
- CREG1 (cellular repressor of E1A stimulated genes 1)
- EDN1 (endothelin 1)
- VNN1 (vanin 1)
- KLRF1 (killer cell lectin like receptor F1)
- MAST2 (microtubule associated serine/threonine kinase 2)
- CCSER2 (coiled-coil serine rich protein 2)
- SLC25A51 (solute carrier family 25 member 51)
- POLR1E (RNA polymerase I subunit E)
- VNN3P (vanin 3, pseudogene)
- PADI2 (peptidyl arginine deiminase 2)
- BRCC3 (BRCA1/BRCA2-containing complex subunit 3)
- PROM1 (prominin 1)
- ZNF329 (zinc finger protein 329)
- TCHH (trichohyalin)
- PPIE (peptidylprolyl isomerase E)
- POM121L9P (POM121 transmembrane nucleoporin like 9, pseudogene)
- PRELP (proline and arginine rich end leucine rich repeat protein)
- TPBG (trophoblast glycoprotein)
- UBL5 (ubiquitin like 5)
- EFHD1 (EF-hand domain family member D1)
- ZNF135 (zinc finger protein 135)
- METTL4 (methyltransferase 4, N6-adenosine)
- TMPRSS3 (transmembrane serine protease 3)
- MTCP1 (mature T cell proliferation 1)
- TRPV6 (transient receptor potential cation channel subfamily V member 6)
- RCAN1 (regulator of calcineurin 1)
- LRRC8B (leucine rich repeat containing 8 VRAC subunit B)
- MGP (matrix Gla protein)
- ZMYM4 (zinc finger MYM-type containing 4)
- RLF (RLF zinc finger)
- RWDD3 (RWD domain containing 3)
- ILF3 (interleukin enhancer binding factor 3)
- WT1 (WT1 transcription factor)
- CADM4 (cell adhesion molecule 4)
- USP16 (ubiquitin specific peptidase 16)
- ZNF750 (zinc finger protein 750)
- CDC37 (cell division cycle 37, HSP90 cochaperone)
- ELP4 (elongator acetyltransferase complex subunit 4)
- FANCG (FA complementation group G)
- CYP39A1 (cytochrome P450 family 39 subfamily A member 1)
- YIPF1 (Yip1 domain family member 1)
- TEP1 (telomerase associated protein 1)
- LIN7C (lin-7 cell polarity scaffold C)
- MRPS15 (mitochondrial ribosomal protein S15)
- UPF3A (UPF3A regulator of nonsense mediated mRNA decay)
- TANK (TRAF family member associated NFKB activator)
- S100A8 (S100 calcium binding protein A8)
- USP25 (ubiquitin specific peptidase 25)
- LYRM2 (LYR motif containing 2)

Low expression (292):
ZNF500, KCTD5, UBN1, GLYR1, HMOX2, MGRN1, H3C10, ABCF3, TM6SF1, EDN3, RB1, YARS2, MARK3, TCF12, FZR1, HNF4A, PLXDC1, FAM234B, BIRC7, TSPO2, EIF4G3, LRP4, APCS, PRKAB1, PTGIR,
SNRPF, CEMIP, ASB8, TAS2R1, RASA3, TIMP4, KCNJ14, DEAF1, ACR, NRCAM, ENTPD1, GTF2F1, ACTC1, PRKD1, CRYAA, VAPB, TRIM48, GPR162, CD3G, RBMS3, UBXN7, FSCN3, EPO, HTR1E, ACTL7A,
CXCL9, PGK2, DOHH, CD248, PIPOX, PDZD7, LY86, MCF2L2, WDR33, HSD17B14, CACNG1, USP32, CLEC4A, NDUFB8, EBI3, XPO6, IL4, MGC4859, CAMKV, CASR, SREK1, SNF8, BOK, AMHR2, PROCR,
IL36G, HLA-DQB1, PYGO1, LARGE1, MAP1LC3C, MRPS18C, MYCT1, NSUN6, GLYAT, TACO1, MAPRE2, SPART, CAMTA1, ULBP1, CHRDL1, KCNF1, SRPK3, CNTF, COL11A1, IGFBP1, COL5A3, SLC12A3, SARDH, ARHGAP17, RUNX2,
POU3F1, ACSBG1, LRRC14, CHM, IRGC, NECTIN3, ATF7IP, G0S2, GALR3, GYPB, APBA1, DHODH, NCR1, HAAO, PRSS50, TBX1, CIAO2B, MS4A2, GPR6, LSG1, CSH1, NLE1, NTF3, LGI2, PXMP4,
MUC7, RORB, CHGB, PYCR3, FCGRT, UQCRB, ROGDI, SERPINI1, SMYD5, HCRT, PAH, GRIK3, ZNF589, CMKLR1, CYP3A43, TBL2, GLRA3, RFTN1, CPLX3, ADAM23, MGAT2, TLK2, MUC4, EMC1, CBFA2T3,
PNMA3, AKAP3, BEX1, SBNO1, ATP2A1, BANK1, ELOB, SLC5A7, ZEB1, TXNIP, LAIR1, TOR1AIP2, GABRE, OR2J3, ASIC2, ZBTB20, RAB8B, PLA2G5, COXFA4L2, VASH1, GIP, CCR3, CLDN6, HSD17B11, NRG1,
GTF3C1, CD68, ATP6V1G2, NFE2L1, TNFRSF9, IGL, TAGLN3, ATP8A1, STX2, PRAMEF10, ANGPTL7, NOL9, SYCP1, CAMK2D, BBS10, MMP1, UNC45A, S1PR4, PDCD1, ARMCX3, PDX1, VEGFD, UGT2A1, CD40, MRPL46,
SOX30, PGM5, USP7, ELOVL6, ISCU, COASY, CFH, SMAD4, NOVA1, OR7E19P, TEX13B, NECAP1, SAG, AQP7, AMBP, OGDHL, ANK2, CD163, HIF1AN, PWP1, PDK2, HOXD3, TSPAN31, SCN7A, ATP5F1E,
METTL1, ARSB, TAS2R4, STAT2, SLITRK3, RNF17, ZNF207, CNR2, SULT1C2, SMPDL3A, MUSK, RAB32, TCP11, ST3GAL2, TBX21, POF1B, WWP2, SCGN, CLTC, SPTBN4, EDIL3, BAZ2A, ITIH2, CD70, SERPINA7,
ADH1A, PRMT7, RAB36, INVS, REG3A, KLHL21, KRT9, HECW1, KEL, KRT76, STAR, DNASE1L3, OVOL1, OGFR, ABCC9, TSPAN7, TBX4, B4GALNT1, BNC1, PAGE1, GDF5, ALKBH1, GABRA4, NCF2, MAGEC1,
NBR2, SPINK4, SLC7A6, SERF2, SIX5, IL18RAP, PROP1, PUF60, PLA2G15, NDRG4, SACS, ABCD4, CD160, PARL, DDI2, EPHB1, SAFB
